Set: decreased igg level
Species: Mus musculus (genes given as human orthologs)
Database: Harmonizome dataset MPO Gene-Phenotype Associations
Description: An abnormally decreased level of immunoglobulin IgG in blood. (Human Phenotype Ontology, HP_0004315)
Link: http://www.informatics.jax.org/searches/Phat.cgi?id=MP:0001805
Set type: phenotype
Association: gene-phenotype associations from phenotyping studies of knockout mice
Measurement: association by various assays depending on phenotype

Genes (208):
RETNLB, DAPP1, TRAF5, SKAP2, BATF, FCER1G, ARHGEF1, STAT6, FAS, SPPL2A, RCAN1, IL17A, HRH1, PRMT8, TICAM1, AVPR1A, AICDA, IL13, RAG1, CD84, HDAC6, CYLD, CD86, ARID3A, PIK3CD,
CD274, PVR, MSH2, BST1, NLRP10, IFT38, BCL3, MTOR, LTA, NFATC1, NFKB2, PDCD1LG2, GALNT1, IL6ST, FPR2, MALT1, CD180, HLA-DQB1, RNF8, MYO6, MARK2, CD22, TNFRSF1A, NFKBIA, TLR8,
CXCL9, IGHM, IL5RA, FCMR, NEDD4, CD40LG, ATP11C, TNFRSF13B, NFKB1, IL4R, NOD2, NHEJ1, TIPE2, MIR155, CARD11, TNF, NFAT5, RFTN1, CD36, BLNK, POMT1, RELA, BCL6, SFN, IRF4,
H2AX, SH2D3C, RASGRP3, RFX5, JCHAIN, PIK3AP1, FCGRT, POLQ, PRKCB, IL2RG, DLL1, LY86, HOXC4, SYK, CD79B, CHRNA7, PRKD2, CLEC4D, UNG, IKZF1, IRF1, IFNGR1, SHARPIN, TNFRSF13C, IGLL1,
RNF168, VAV2, CCR7, POU2AF1, ATM, MAP4K3, ATF3, BMAL1, DOCK2, HRH4, MAP3K14, ITPKB, SIGLEC10, IL21R, DHRS4, CD1D, CHRNA4, CD4, LTB, PRPSAP2, SDC1, PTGS2, LAIR1, JAK3, CD40,
CD28, TRIP10, ZEB1, ITFG2, BACH2, LCK, IFNAR2, TYK2, SH3BP2, SPNS2, IGHG1, NPY1R, RIF1, CD19, RUVBL2, HAX1, BCL10, CD37, SASH3, SPIB, MAVS, IFNG, DUSP4, CLEC4E, IL21,
KDM8, IGHD, NFKBID, SH2D1A, GIMAP1-GIMAP5, RIPK2, IL25, RSAD2, VAV1, AKAP13, ICOSLG, LIG4, CDH17, REL, C3AR1, B2M, TNFSF15, PITX3, TLR7, CR2, MYBL1, BTK, PRKDC, DBNL, ZAP70,
IL23A, NUP98, CD81, CXCL10, IL15, NFIL3, IKZF3, IRF2, ICOS, RAG2, TNFSF13B, CD79A, FCER2, CIITA, TIRAP, CCR6, FNIP1, BIRC3, POU2F2, MAP3K8, DOCK8, MYD88, TNFSF13, GCNT3, IL4,
PTTG1, CHD7, CTSS, CD83, TRADD, SYTL1, TNFRSF9, FLI1
